Disease: diverticulitis
Species: Danio rerio
Database: Alliance of Genome Resources disease annotations
Description: An intestinal disease characterized by the formation and inflammation of diverticula within the bowel wall.
Identifier: DOID:7475
Synonyms: diverticulitides
Parent terms: is a gastroenteritis; is a intestinal disease; is a Intraabdominal Infections
Child terms with annotated genes: diverticulitis of colon (1)
Evidence codes: IEA electronic annotation

Associated genes (2):
- slc6a4a (solute carrier family 6 member 4a): marker via orthology, IEA based on SLC6A4 (Hsa)
- slc6a4b (solute carrier family 6 member 4b): marker via orthology, IEA based on SLC6A4 (Hsa)

Further genes annotated to more specific terms (1):
cd68
